Cell type: Schwann cell, Skin
Species: Homo sapiens
Database: CellMarker 2.0
Cell Ontology: CL:0002573
Papers: Single-cell transcriptome analysis of human skin identifies novel fibroblast subpopulation and enrichment of immune subsets in atopic dermatitis. The Journal of allergy and clinical immunology 2020 (PMID 32035984) | Dermal Condensate Niche Fate Specification Occurs Prior to Formation and Is Placode Progenitor Dependent. Developmental cell 2019 (PMID 30595537) | Second-Strand Synthesis-Based Massively Parallel scRNA-Seq Reveals Cellular States and Molecular Features of Human Inflammatory Skin Pathologies. Immunity 2020 (PMID 33053333) | Human cutaneous neurofibroma matrisome revealed by single-cell RNA sequencing. Acta neuropathologica communications 2021 (PMID 33413690) | Allosteric inhibition of SHP2 uncovers aberrant TLR7 trafficking in aggravating psoriasis. EMBO molecular medicine 2021 (PMID 34936223) | Schwann cell contribute to keloid formation. Matrix biology : journal of the International Society for Matrix Biology 2022 (PMID 35278628)
Tissue: Skin
Condition: normal

Marker genes (12):
- CDH19 (cadherin 19): experiment (PMID 33413690)
- DCN (decorin): experiment (PMID 35278628)
- Fab7: experiment (PMID 30595537)
- GLDN (gliomedin): experiment (PMID 32035984)
- LUM (lumican): experiment (PMID 35278628)
- NES (nestin): experiment (PMID 35278628)
- NGFR (nerve growth factor receptor): experiment (PMID 35278628)
- PDGDRA: experiment (PMID 30595537)
- PLP1 (proteolipid protein 1): experiment (PMID 34936223)
- S100B (S100 calcium binding protein B): experiment (PMID 33413690, 35278628)
- SCN7A (sodium voltage-gated channel alpha subunit 7): experiment (PMID 33053333)
- SOX10 (SRY-box transcription factor 10): experiment (PMID 35278628)
